# Alzheimer Disease

Organism: Homo sapiens
Source: Harmonizome dataset DisGeNET Gene-Disease Associations
Set type: disease
Association: gene-disease associations curated from genetic association studies
Measurement: genetic association by data aggregation from genome-wide association and other genetic association studies

Genes (3162):
BLM, GSTZ1, SCG3, INSR, RNFT2, CDK4, PDIA6, CHRM1, PENK, TXNRD2, RPS21, HTR1A, MT-CYB, GNPAT, CDCA5, P2RY4, FXYD6-FXYD2, CHRNB2, SEZ6L2, HMGB2, STMN2, CCR6, AKT2, CCR5, RBBP6,
TPH2, CFL1, HSPA2, CD68, SPEN, ANPEP, MCOLN1, CDA, IGFALS, SYNE1, INPP5K, UBE2Z, GRIK4, H4C3, ADAP1, OGT, TSPO, CASR, ZNF521, CNTN1, GCG, DUSP6, KLK4, EIF2AK3, NINJ2,
MEFV, TNC, CDC25C, COL4A4, CDK5, MPO, BLMH, IL37, USE1, IDH1, NOTCH3, SGMS2, FLT4, HGF, ZFHX3, EZR, CLASRP, NT5E, CARTPT, TSG101, MAS1, SSTR2, ADIPOR1, PSEN2, TNFRSF1A,
VAMP1, SCIMP, FLVCR1, PTS, S100B, ACE2, PLXNA2, KIAA0319, UNG, RTN3, TMEM54, ACO2, IFI27, GIP, REG1A, SLC16A3, RRAS, AATF, IL13, MAP2K1, HNF4A, CLCF1, ADAMTS13, DLD, CCT2,
MT-ND2, UCP2, INPPL1, CCL19, TPT1, IQCJ, KCNMA1, RAB5A, APOC3, PLCG2, APOM, FZD4, APC, TMEM163, ITPKB, NRXN1, GAPT, ACADVL, RUMY1, EPDR1, LIF, IFNA1, S100A8, TYMS, KCNMB2,
LGALS9, CLOCK, NARS2, PKP4, DPPA2, SPAG11B, M6PR, BRSK1, UBR1, SLC7A11, GPRASP2, LGR5, CFB, ENDOU, HSD17B13, MT-CO1, PTEN, GFRA3, H4C13, NCSTN, SOCS7, COL3A1, UCHL1, MSTN, AIMP1,
TMEM119, NUCKS1, NDE1, WNT1, TTN, TLR5, KLK10, GAD1, AP2A2, GGT1, HDAC1, TAPBPL, WAC, VCP, KRT18, CAMKK2, PAX6, TAOK2, RAB3GAP1, NPTX1, GPRC6A, PLCE1, RAB11A, NACA, GBA1,
DLG4, KHDRBS1, NTSR2, ELK1, SND1, TMPRSS6, STAT1, QPCT, VDR, SERPINA1, ADORA2A, TIPE2, LPL, EDN1, PRKG1, LIFR, SV2A, PAEP, PTGES3, PLIN2, RSPO4, IGF1R, SPHK2, OPN1MW2, MS4A2,
TET1, TCF4, CYP19A1, DCHS2, NDUFA5, MAPKAPK2, VCAN, CALHM1, ATG5, SLC29A4, CBFA2T2, CACUL1, INAVA, LRRC4, POU3F4, NOX4, BARHL1, CUX1, ADARB1, PTDSS1, SPAG9, NAT2, MYLIP, BCAS3, ALB,
PARK7, SH2D4B, PINK1, TRPC1, HDAC2, PLA2G3, ARC, SLC8A3, SLC30A10, BAG2, ST3GAL4, FRMD4B, CD200R1, CR1L, CRK, FLG, CFL2, SRRM2, SLC22A8, OXA1L, UBXN4, PPFIA1, ATP5PO, APOA4, EHMT1,
HTR6, TBP, LSR, H4C9, AMIGO1, PLCL1, ODC1, VSNL1, QRFPR, PIK3CB, TYRP1, GPR20, PAXIP1, PPARG, ITPR2, MFAP1, SNCAIP, ARSA, EIF4G2, TNFRSF21, WNT3A, PSMB9, HTR1B, FLOT1, TPH1,
SLC30A1, CD69, CXCR3, LIPC, PSEN1, H4C12, METAP2, PGBD1, TMEM176B, GART, PPP4R3A, GYPE, VGF, LOC102723407, PSPH, AHR, DOCK3, BCAP31, SLC2A12, DNTT, CCKAR, EXOC3L2, GPBAR1, PTPRG, HSPB8,
ALOX5AP, WDR41, RGCC, MSMB, RPS27, TRPV4, PDLIM7, EP300, CLEC1B, STX1B, IFIT3, ASCC2, BID, SIL1, EIF4A2, MS4A4E, AKAP5, TICAM2, EGF, MRGPRX3, ST6GAL1, PHF13, L1CAM, PLXNB1, PRKAR1A,
CST7, TLE5, IL6R, SART3, CTSS, SIM2, SRF, HHEX, CD38, PDCD1, ZMYM2, RET, SYT1, SGCA, PSMD7, NSMCE1, BRD3, SPNS2, PRDX3, APOA2, PROC, PHF6, CXCR4, CYP8B1, SLC25A37,
ALOX15, EDNRA, IGFBP1, SLC25A4, AIRE, BCL3, MAP2, PPP3CA, RAB27A, PRRX2, RBM8A, AMFR, PRL, CD177, FAS, CASP4, YAP1, HSPG2, HPS1, ATXN1, DSPP, ETFA, FGF23, MMP7, AKAP9,
ALAD, CEACAM5, AGBL1, SREBF2, PROK2, SLC11A1, ZCCHC17, RUFY1, PGR, ORM1, SLIT3, CPQ, ACTR2, ACTG1, TLE3, KIR2DL2, SCP2, CTBP1, NPHP1, MET, CCL2, TBPL1, PLA2G2A, OGG1, SNX8,
TRMO, PGRMC1, NGFR, CRHBP, CXADR, DHRS11, WDR45, TRADD, DRD2, FABP6, LMF2, SLC35A2, RAC2, SLC5A2, ERN1, ALDH7A1, MAG, DRD1, F12, DTL, GHR, IL33R, STAB1, WASF2, GRIN3A,
EGFR, GRAMD4, RAB7A, MZF1, CYP2C9, CRHR1, CES2, KLF14, OPRD1, GRM5, SGPL1, LPA, TARDBP, POLG, FLNA, C4B_2, LAYN, WDR26, F2RL2, DEFB104B, MUTYH, NPM1, CEBPZ, ANXA5, DDIT4,
TMEM11, DCN, XPNPEP1, FTMT, PM20D1, GLIS3, DMD, SPARC, LYZ, STIM2, IGFBP5, MCL1, STMN1, GNB3, RBL2, MACF1, DNM1L, GLS, NACC1, ANTXR1, CPLX1, CACNA1C, ZAP70, KCNB1, SMPD3,
POLDIP2, SYVN1, DDX39B, TBK1, PLCB1, TNF, ATXN7L1, DDX25, OLIG2, HP, REM1, SDR42E2, LOC100996717, HIF1A, NPEPPS, ATP5F1B, ITGAV, FOXM1, ACAT1, CCDC83, NFE2L1, HSD17B4, PITRM1, ZNF763, IL17A,
CYP2C19, CCDC89, FAM20C, ABCG5, IPO9, ZNF292, ADCYAP1, CYCS, HAP1, A1CF, C1orf52, PLAG1, FOXP3, GPHN, HSPB2, CYP2D6, PSCA, PPARD, GGA3, EGR1, OGA, ASCC1, PDE4D, RAB3D, TREM2,
CD44, AVP, NUP153, LMNA, GNA12, RTL1, LRP10, MBL2, LOX, ARG2, LBR, SLC1A2, LTC4S, SDC2, BRD4, NFIA, CCND1, CTCF, NDUFA12, HLA-C, PPIL1, PRKAA1, SYNJ1, PRSS3, PPP1R9B,
ATF7IP, POLD1, S100A12, TWIST1, PDIK1L, EPHA4, DAPK2, S100A1, SYN1, MFGE8, IL1R1, OTUB1, SLC16A7, SGSM3, NCALD, PCSK9, BRCA2, F9, EFNA5, SDS, PTGES2, PCSK1N, CX3CR1, CCL1, RHBDL3,
CD40LG, ZNF436, PRX, F11R, LAMP1, VAC14, RNF146, LUZP2, GPER1, LOXL1, GRIP1, LIG1, RAB21, TPTEP2-CSNK1E, APP, PADI4, APOC4, CD320, TSPAN31, L3MBTL2, TPP1, OPN4, BRD2, CYLD, GFAP,
TRIM13, ZNF415, APH1A, AHCYL1, OPN1LW, ALPP, MAGEC3, MEIOSIN, SYPL2, ABCA12, ATP6V1B2, SRSF6, LAMA1, CYP2D7, OXT, NFASC, DCP1B, ABCA2, PLK1, SPON1, NIT2, PRKCA, CALM3, RAMP2, CPO,
ATG4C, SMOX, DGKQ, DOCK2, RYR3, DAB1, COL18A1, ROPN1L, CTNNB1, TET2, CHRNA2, FHL5, TP63, CD2AP, HHIP, AKR1C2, HECTD2, TOM1, TDP1, BAG5, AZI2, KLRC1, SNRPG, DAO, ATP6V0E1,
SDC3, ABO, MPEG1, CHEK2, MYO16, APLP2, CHRNA4, MME, DYSF, HSP90AB1, ILK, ZNF629, CD40, ANKK1, SCGN, HSPA14, TFEB, JAM2, NCOA6, SPP1, GEMIN7, FN1, ATP6V1H, TTPA, CXCL9,
F13A1, ITGAX, UBE3A, MS4A1, SERPINF1, PDK1, HLA-DRA, EOMES, ACSS2, SIGLEC7, TRAM1, ERG, MEF2A, PCYT1A, PRRX1, IFT43, USO1, GPM6A, AIMP2, SLC38A10, EDAR, DNA2, CREB3L1, STIP1, APBA1,
CTNS, GABBR1, SERPINE1, PDE7A, CD209, KCNH8, PPARA, LYN, KCTD2, CALCOCO2, CALCR, RAB4A, PPP1R2C, DGKZ, CNR1, FRMD6, KL, GPR37L1, PEBP1, CHCHD10, CHN2, XPR1, CYP1A2, PDE2A, ACTG2,
QRFP, LRPPRC, GFRA4, UBE2K, SLC18A2, SQLE, CASZ1, BAX, ST8SIA1, C4A, SOX2, SPECC1, GSKIP, CAMK2A, SP1, TUBA1B, DHX40, RAB27B, EPHX2, NDUFAF6, KDM1B, SOCS6, GRIA4, FAAH, SPPL2A,
OCM, NUFIP2, HFE, GOLM1, PIEZO1, TYRO3, OSTN, FKBP4, NPS, MRGPRX4, NBEAL2, UBA52, KAT8, BHLHE40, AKR1C4, MCU, UBR5, SGK1, H2BC12, PLD3, CERT1, PON1, PRM3, ACOT7, HMGB1,
RAD52, CD36, TSC1, CD163, CPS1, GRIA3, PPIL2, REST, YES1, FGF1, ADORA1, DPYSL3, FGF2, GHSR, PADI1, CYP46A1, C1R, IGF1, TNFSF10, GBF1, CD81, C3AR1, FCGR3B, NEU1, RAG2,
NPC2, PPIA, NUP160, PREP, HMBS, FZD5, C5AR1, CHM, PGP, DYM, CAMK4, RAB38, NUCLEOLIN, PRDX2, AHSG, MEF2D, UGT1A1, NPTXR, CYP27A1, FYN, DUSP22, GKN1, PDF, CST3, ASPM,
PRDX6, P2RX5, NLRP12, SLC22A2, ASPA, GABRA2, FOLH1, ECE1, EXOSC6, ADA, ABCA8, FBXO2, SYCP2, CDNF, RAP1A, TERF2, CTDSP2, KAT5, KDM1A, TRPM2, CP20, UBR4, GNPDA2, HMGCR, C1QBP,
FTH1, TP73, CES1, TACR2, TOMM70, RANBP9, TSC2, ATP5MC2, CTSZ, TOMM40, PABPN1, CFH, ELANE, ARTN, MT2A, SH2B1, NPL, SLN, GAPDH, FOSB, CDKN3, XAB2, FOLR2, ADRB1, RAF1,
ABCB6, DPEP2, RFC1, ABCB11, FOXA2, NAT1, GSR, RND1, BRAP, SDF4, RYR2, NEUROD6, PIN1, RTN4, DEGS1, MFN2, PLG, SLC32A1, CPT1A, TM2D3, EEF1A1, NDUFA6, WDHD1, CPLX2, HSPA9,
CTNND1, TYROBP, DLST, SUMO1, TMEM97, CAPN1, CCL26, PSMD3, APPL1, PICALM, GRIN2B, GAS6, CELF1, KDM4A, CEACAM20, PURA, MMUT, APBB3, CASS4, SLC30A6, SLC7A9, TREX1, CDK5RAP2, C1D, BTNL2,
DLG3, PLD2, MUC6, TRIB3, PDGFRB, SLA2, PPME1, SUCLG2, PTGER1, ADIPOQ, SPAST, GRN, LSM2, IP6K3, PDE7B, CS, CSF3, CIT, MAPK10, PRKCE, EIF4A1, AAK1, SLC40A1, CTSK, SNX9,
PON3, FABP5, TMEM59, ZMYM3, ABCC8, SMAD2, GOLGA4, RAPGEF4, EFHD2, TMEM230, MARK4, SCD5, CD86, TLN2, OPRL1, HCLS1, ACOT8, P2RY1, ATM, ECSIT, PIK3CA, CXCL11, H4C15, CALCA, CXCR2,
CALB2, CASP2, HLA-A, COPS5, SLC47A1, PDE8B, G3BP1, SPG7, B3GAT1, DHFR, NR1I2, PINX1, PLA2G15, DAOA, ATP6V1E1, MBD2, GOLIM4, TGM6, NUDT1, BRI3, TGFBR1, KCNH4, NECTIN2, GPR50, RIPK1,
PPP1R3B, RHD, PLA2G7, CNTLN, PVALB, CDK9, UGCG, PCLAF, ARHGEF5, TFDP1, CD200, STAG3, CCL4L1, NR1H2, MUL1, C4B, RGN, HSF1, TMED9, PLK2, TAB3, MAPK3, ENO2, ADAMTS2, KPRP,
AKT1, CSNK1G3, HNRNPC, DEFA1, SYK, MPST, PCP4, ASTN2, GLO1, H4C5, EDEM2, PLAAT1, DEFB4B, HEY2, ARL17B, NR1H3, IRF6, JCAD, SRSF3, PTCD2, PHB1, PPIG, SOCS4, IFNB1, TSC22D3,
NBEAL1, IRAK4, ACVRL1, ELK3, SRA1, JAG1, CTNNA3, HDAC3, SRSF1, NOS1, MYO5C, STUB1, MYOCD, UMOD, TRIP4, ROS1, CCL21, EID1, HSD17B6, MZB1, GCA, AGT, TTC7A, VPS26A, ATXN2,
MTNR1A, RNF213, SCD, CFC1, NFATC3, LBP, TXN2, HOOK2, BCAM, GSTP1, IMPA1, SPAG11A, LBH, GEMIN4, KIF6, EPHA1, NRCAM, SLBP, PTGER3, WARS1, DECR1, MT-ND4, SQSTM1, DVL1, MTRR,
DROSHA, MICAL2, HNRNPA2B1, RAB3A, MC1R, TMC5, CALM2, RREB1, LRP1B, HSD17B1, SET, P2RX1, CAST, DNASE1, SPPL2B, CBX5, LRRTM3, TBX2, BACE1, RAB29, SELENOM, PML, BAP1, IL22, CASP12,
STIM1, STXBP1, FOS, MX1, PTPN4, PSMF1, SERPINB1, BNIP3, SLC16A1, PCYT1B, C9orf72, PPP2CA, SLC22A5, PGF, SIRT6, GRM1, SLC9A6, NR0B1, CACNA1G, DIO1, DUSP1, HLA-DPB1, SIRT5, PGPEP1, MAGT1,
RPA1, NOL3, ANXA1, CCL27, VTN, YY1, SZT2, TGFB1, CREB1, ALDH1A1, TIGAR, PIWIL4, ACTB, NAA25, IFNL3, SIRT3, CYP2B6, LNPEP, GRIA1, SYNGR1, LOC101060233, SNX12, HOOK1, COX5A, TREML1,
P2RX7, SLC30A4, B3GALT4, TXN, FOLR1, GDF7, NAP1L1, KLK8, ZNF608, NUP62, BCL2, F2RL3, DBI, RPS3A, CASP7, DNAJC27, MS4A4A, FRMD4A, DPYSL5, PTGS1, CHRM3, PQBP1, BLNK, EEF2K, IRS4,
KRT14, ST14, ANKRD31, MMP3, AEBP1, BRSK2, SGO1, SHF, NOC2L, MUC4, ATIC, COIL, EXOC3L4, PTPA, HDAC4, STK32B, RCOR1, IL27RA, PDZD2, CD19, CRH, PVR, APOA1, VDAC1, CAT,
CSF2, SMPD1, DDIT3, SH2D3C, PAGR1, LAMP2, BDNF, H4C6, CHEK1, NFIB, OR8J1, CTSL, LGMN, NTN4, DDX39A, SLC26A7, IL5, ESRRA, GRIN1, BCS1L, SYNGR3, H4C4, IL1RAP, HDAC6, CDK5R2,
THY1, RPSA, MASP1, MMP24, OSBPL6, CSN2, BPTF, ATF2, CNTF, CSNK1E, HRC, RBP4, SPHK1, ANKS1B, ELOC, MCM2, LIPG, LGR6, ARHGEF15, CFAP97, MAP1LC3A, CCR3, RACK1, MAT1A, TFRC,
OGDH, PEMT, SEPTIN8, SLC22A17, SLC2A8, C10orf71, GSTT1, YBX1, SYP, KLF8, INS-IGF2, RABEP1, SLC25A48, COTL1, ITGB3, C2, ZNF628, ITPR3, PC, MMEL1, PFKFB3, PPARGC1B, LTF, TLR8, ATF4,
PLXNA4, FLT1, GOLGA6A, CAD, SNW1, ANK1, LRP1, IRF8, IL1A, TP53BP2, CAMP, ZCWPW1, SLC2A1, BIRC3, AGTR2, MYCL, IL9, PDE9A, HCN3, SLC24A3, IL4, NTF4, HSD17B10, TNR, GRB2,
SEPTIN2, BCHE, IL19, SMIM10L2B, BEST1, IL6ST, NEFL, OLR1, CNTNAP2, IL31, DSG2, KLF4, SERPINA3, NFE2L2, RORA, EPOR, APOF, TMEM175, PRDM6, GABPA, GPI, GAS7, MICB, LRIG3, MAPK7,
CLK1, LHX2, FAT1, MTHFD1L, NGB, USF1, COL11A1, PTGR3, KIF11, DBN1, TLR3, HSPB3, TIMP3, BMS1, GRIN3B, GAST, CSTB, HTR2C, CYP2J2, STATH, CXCR6, GAB2, MMP8, EIF5, MNAT1,
GAP43, SLC8A1, IDH2, TANK, ANGPT1, CTBS, GAPDHS, CDC42, PROM2, NCAM1, LRSAM1, HLA-G, TFPI2, PPARGC1A, NEIL1, ACHE, CDH2, H4C16, MICA, RUMY2, CARD8, TTK, MCIDAS, POLE3, BMAL2,
GH1, SP4, GSAP, IFITM3, GAB1, IRS2, DPP6, CREBBP, KCNQ1, GADD45A, SOCS1, GRIA2, SLC17A7, UBE2L3, AOC3, OMP, NEDD4, IRAK1, FES, MS4A3, HMGA1, PGD, REG3A, KCNJ13, DPYSL2,
GUSB, APOC1, P2RY6, CDSN, CCL5, CRTC1, POTEF, PTF1A, PLEKHG5, MTCH2, TNK1, ATAT1, MLLT3, CCN2, TRAT1, FAM3C, KLK7, PPP1R1A, SULT2A1, CLEC7A, BRD3OS, CALB1, MED12L, ZNF862, TPX2,
SEMA6A, CDKN2D, PIN4, USP13, WASF1, GSTM3, NRG1, SLC25A27, NPTX2, CLK2, CLDN5, APCS, SEMA4D, PPIB, PICK1, NRN1, BCAN, HK1, TUBB4B, CNTN2, SREK1, HLA-DRB5, EIF2AK2, DDAH1, CLEC16A,
POU5F1, FRK, IKBKB, PRPF6, TDO2, MTERF4, PLEK, CSNK1D, GORASP1, SST, HTR7, CIP2A, AHNAK, SLC33A1, TBX21, PRLH, NMNAT1, CFAP20DC, ING1, CSE1L, CLDN17, CALML5, SEZ6, CENPV, APLN,
PAFAH1B2, CXCL8, HBG2, KHDRBS2, F13B, SRL, TCN2, TTBK1, CYP7B1, NME1, NES, STING1, IFNA13, GOLGA2, LRRK2, RCBTB1, ATXN3, H2BC12L, INPP5D, LGALS3, TTR, MECP2, SREK1IP1, ADRM1, KLHDC8B,
RPL15, ARRB1, AFF1, EIF2S1, NAV3, ABCA1, MCF2L, TP53INP1, GSN, CDC42SE2, FBXW7, HYLS1, RPL29, VEGFC, SCN1A, CPVL, PKM, PPL, MYO6, FTO, VIP, LYZL4, DDR1, ANO3, STOX1,
GDNF, MT-ND1, GLP1R, MELTF, TRPC4AP, FOXO1, FASLG, IGF2, BCKDHB, CRYAB, CTXN3, SFPQ, MT-CO3, PLPP4, MAPT, APC2, JUN, GPT, NOG, CLSTN3, COL11A2, LIPA, ADAMTS4, PIK3R1, PSENEN,
ETS2, HSD17B7, GTF2H1, SOD1, THRA, MPZ, ATG12, BBC3, GC, SPC25, PDP1, GAD2, TSPY3, STK11, RIDA, CBLIF, NPPA, EIF1, CNP, PLAU, GPC1, MRGPRX1, CD46, PRRC2C, TYR,
PPIC, ARR3, CD63, NCS1, ARVCF, KLK3, APOB, SH3PXD2A, NEDD9, CCS, TAC1, NME2, NAE1, PHF1, PRDX1, CTRL, RXRA, PNPLA7, TULP4, MAOA, SLC25A20, UVRAG, MAP1LC3B, PPP1R10, MPHOSPH6,
GADL1, ATP12A, CLCN3, CCRL2, CDK1, MED23, SH3GL2, BMP4, IGFBP3, EIF2S3, TSHR, KIF21B, FBXL7, RHO, TMEM106B, GPAA1, ZNF224, NUBPL, FOXA1, PARP1, VCAM1, CD5L, ADAM9, SETX, TRIM59,
EBF3, CHRM2, OPN1MW, PRKACB, GDE1, CXCL10, FCGR3A, HOMER2, SYNPO, GSTO1, USF2, NTS, RELB, SYNM, ZNRD2, ACSL6, SELE, SNCA, FGF9, BRS3, ANGPT4, VIM, CR1, TP53BP1, WASHC4,
FAF1, ATRNL1, SIRT1, ARK2C, TFF3, ITGBL1, ATP5MC1, SRPK2, MTNR1B, CASP9, ALOX5, SNCB, LINC02210-CRHR1, HPSE, PTCRA, IRF3, TWSG1, PRIMA1, CSMD1, SMIM10L2A, KIF17, TCIRG1, CLC, PDE4A, HPCA,
HARS1, ADI1, COASY, ADAMTS3, SLC2A3, RASGRF1, NLRP1, DEFA1B, LINGO1, CHMP2B, JAK2, SRSF2, AGRN, ORM2, MEF2C, BPIFA2, OLFM1, PSD2, GSTO2, TLR4, PTK2B, SOS2, ELAVL2, BTK, NANOG,
RAB11B, GLS2, EIF4E, CSF1R, IL16, LAMC1, AGTR1, ATF6, MDH2, PPT1, MFSD2A, ALOX12, GDF11, ARMH1, SORL1, OAS3, PRKRA, AZU1, NMNAT2, PRKAB1, MANF, GREM1, ADAM10, PDIA2, MADD,
PPP2R2B, PLTP, S100A10, ADCY2, TECPR2, CLU, LCK, CCL8, DKK2, MFF, COX8A, APBA3, ANK3, CLDN1, BAG3, NR5A1, HLA-DRB1, MTHFR, RNASE1, RTN4R, CSF1, OSM, TXNRD1, TOLLIP, SP6,
CALM1, CCDC134, SPI1, NPY, SLC16A4, ATP7B, TGM1, SERPINE2, TBC1D8, TRPM7, TNFRSF6B, NR4A3, TOPORS, CHD1, CXCL2, PNPLA2, NPC1L1, SLC6A2, RBMS3, HLA-DQB1, APOD, PDC, EMP1, ACO1, RUNX1T1,
KRIT1, SEMA3A, PTPN1, COX6B1, MRE11, DSC3, GALP, ROCK2, IQCK, MGAM, KRABD1, CHIT1, ALDH1A2, TGFB3, NDFIP1, DYRK1A, NFKB1, APEH, F3, MPZL1, ITSN1, CASP8, CCL20, ABCG4, HP1BP3,
VPS35, NAAA, TH, NCAPD2, NRG3, MED17, CAPN2, NETO1, KALRN, FXYD1, SLC1A1, ABCA7, BCAR1, ST18, SLC12A3, RHOA, GLUL, CBLC, EVA1A, P2RX3, ZNF804A, CDK18, JUNB, MILR1, HTRA2,
ZC3H14, IL24, SSTR3, FPR2, SHANK1, ROM1, GRM3, ZBTB4, SLC29A1, TIMP4, GULP1, PDE5A, ADRA2B, USP2, RGS4, TRA2B, ABCA4, SORCS3, SIRT2, ESR2, APBB1, ATP2B4, IL2RB, ITGB1, SLC11A2,
DCDC2, ACKR2, PCDH11Y, SOCS3, SLC10A2, OTC, HCAR1, MMP9, NRIP1, MSH3, CDH1, OCA2, TERF2IP, FABP3, CYTH4, LILRB2, NCKAP1, LIG3, NDP, ALPI, CTTN, PI4KA, CXCR1, DISC1, PPP2R1A,
SLC6A1, HLA-DRB4, LRP2, GSK3B, CDK5R1, SAR1B, PEDS1, FHIT, NR3C2, SIGMAR1, P2RX4, MDH1, CBLN4, GLYAT, HYOU1, CHI3L1, CPB1, IDUA, IMMP2L, SCARB1, YWHAZ, PTGDS, NR1I3, SIGLEC8, OGDHL,
USP14, H4C8, PMM2, ABL1, PER2, MEIKIN, BMAL1, PIK3CG, S100A6, ZDHHC15, NEFM, ZNF253, SEMA5A, ITGAL, CD59, PPP1R15A, SCG2, DENR, BECN1, NRBF2, RUNX1, KCNN2, LHCGR, SGCG, PSMB6,
SGK3, OTOF, SORCS2, TNFAIP6, RBM45, CCK, VPS4A, DNAJB1, NLN, AMOTL1, PTPN11, SAP30L, IGFBP7, TSPAN16, HSP90AA1, CISD3, AIF1, EGR2, MAP2K3, IL18, AIM2, HSPD1, ABCC4, TUBA4A, KLC1,
LRP8, LCAT, SLC6A12, GLI1, HAMP, COQ2, TNFSF11, KCNIP3, TLR9, PIWIL1, THOP1, NOS2, TNMD, SNAP25, SBSN, GRAP2, SMUG1, KEAP1, PAK1, CTNNA2, STRADA, HSPH1, NDUFA9, TAX1BP1, MSRA,
TSPAN7, TXNIP, CPOX, CD28, APBA2, USP9X, RNF19A, KCNE3, NXF1, PER3, PALM2AKAP2, PSAT1, HTR1F, SOCS2, ASL, SORBS2, CYP26A1, SLC24A2, RAB7B, CSNK1G2, PRDX4, AVPR2, KAZN, CTF1, LRRC15,
IL21, ASIC2, BCL2A1, PDCD1LG2, PDCD4, GSTM2, SNCG, TMEM201, PLEKHM2, GPNMB, COL17A1, TREM1, FUS, SIDT2, ACTBL2, IGF2R, VEGFA, PELI1, BACH1, PDSS2, CEACAM19, HSPB6, DNAJA3, PARD3, SIMC1,
VLDLR, ABCC2, TPPP, MCCC1, RPS6KB2, SORBS3, KLHL20, ACP3, OBI1, PIKFYVE, MEGF10, WEE1, POR, GABRG3, GDF15, PPP1R37, PTPRC, ITIH4, HDC, SBNO1, DNMT3B, TFCP2, SH2B3, DLL1, DCTN6,
PPID, CEBPB, FGF14, POTEM, SLC18A3, FNIP1, CPE, NLGN1, CISD2, NFATC2, CTNNBL1, HNRNPDL, HLA-B, PER1, ARPP19, PPP1R1B, TGM2, ASRGL1, PRKN, TSHZ1, C10orf105, DNM1, PLIN1, PLAUR, MSRB2,
BRCA1, PHYHD1, HECW2, APBB2, SLC25A38, MPI, ITGB2, KIAA1217, ZGLP1, NRGN, EBPL, MARK1, TSPY10, RER1, GADD45GIP1, PYY, FGFR3, CD74, TP53, HCRT, SERPINC1, L3MBTL4, TCP1, LILRB1, CTSB,
MAP3K7, HNRNPA1, MAP1A, CXCL1, ADCY10, TSPAN3, UBE2A, PNP, ANXA6, SFTPC, GJA1, WDR48, DKK1, SLTM, PAWR, ALS2, ANKRD55, C3, BCKDK, CD226, C9, SUMO2, FLNB, STX1A, RABEPK,
PLXNA3, ADD3, LEPR, NR2C2, FOXQ1, CP, IL33, P2RY12, TDP2, GATA1, ENPEP, PPP1CA, ZSCAN1, SH3RF1, REEP5, PRKCB, SPTBN1, IGSF23, CETN1, IARS1, SELENOS, TARBP2, APMAP, UBTF, CX3CL1,
KCNC4, HAGH, MOAP1, CHAF1B, C20orf203, NEUROD1, TLE1, ADH6, PANK2, PRNP, TPSG1, MYD88, IDE, BMI1, SNAP91, HNMT, CD14, DIAPH1, BLOC1S3, KDR, GMFB, AGFG2, ERBB4, COG5, FXN,
AGPS, MVP, SERPINI1, SERPING1, CFI, SOAT1, RAB31, F2, RAN, TNNI3, AQP4, AOC2, CNR2, PTBP1, SLCO6A1, SNPH, HNRNPK, CIB1, SYBU, SUCLA2, EIF4EBP1, STXBP3, SCRN1, CASP1, HIP1,
CD8A, SLC31A1, RAD23B, PCSK1, IL34, MAP2K2, POMC, UBXN11, CRADD, HAS3, FGF10, BIN2, ANGPT2, PRMT5, TGFB2, GOLGA6L2, A2M, IL10, SMPD2, BSG, FCGR1A, ITGAM, KNG1, HCK, POU2F3,
HSD11B1, CPN1, CCNC, AMPH, CYP11A1, INSIG1, FKBP5, PTPN21, NFIX, GPC6, EPHB2, AGAP2, TIA1, HSPB1, MBP, DHCR24, PHF14, COL12A1, BDKRB2, ITGA5, GAL, SI, SAA1, CD80, KLK1,
CIZ1, ZIC1, INS, SLC4A8, ARID4B, LARS1, ZNF569, CLUH, SHANK3, VCX, PRB1, TFF1, DMRT1, SOS1, UBQLN2, CD274, SEC14L2, FBXL2, ATP5PD, STEAP1B, SIGLEC14, GZMB, PPP1CB, PARN, PZP,
FKBP1A, ADAMTS1, APOE, FNDC5, UTRN, HSPA5, CGB3, IPMK, COLGALT2, GPRASP3, AGO1, IL23A, PRKAA2, ATP9B, KMO, TOMM20, CTSF, HSPA8, MSTO1, IRF2, DSCAML1, SOD2, GSTM1, LRP6, NUP98,
NLRP3, PDLIM3, WT1, CFDP1, ATP5PF, CORO1A, GLI2, UBC, TRPC6, GNAI1, UQCRC1, SPARCL1, CCHCR1, SOD3, F2R, MYH9, PNMT, SDCBP2, ADRB2, CASP3, SLC6A4, PLA2G6, MAPK1, PRKACA, GPR3,
LPAR3, ITM2B, ABCC9, GMNC, SELENBP1, TRPV1, KLF2, C4BPA, CSPG4, CHRNA7, TTBK2, H4C14, TRIT1, PON2, URI1, TGFBI, OPRM1, MID1, FZD3, RELA, HTR4, MARK3, MTR, DNAJC5, CAMKMT,
AMD1, GLB1, PROS1, CCNE2, CRMP1, PLA2G1B, UROD, FAM181A, ADH1B, FDPS, HSPA4, SESN3, CDKN1B, FCN2, INSRR, SFTPA1, PIK3R2, PDYN, CDH23, LTBP2, CHGA, PTPRA, NCAPH2, FFAR1, SLC30A3,
IL9R, QRICH1, ERBB2, BNC1, ARAP3, ABCB1, FIS1, DES, FXYD6, CSF3R, FGF13, F11, GLIS1, WASF3, TMEM132C, ADAM12, JAG2, DAPK1, CDR2, CELF2, EPHA8, GNE, SETD2, DLG2, GSTT2B,
ADRA2A, SPHKAP, NRF1, ADAM19, BCL6, CCL4, NOLC1, BST1, MTUS1, NR4A2, NUDT11, NTSR1, ZNF813, CREB3, ATP4A, UBE2V1, DEFB104A, SV2B, TMED7, FSIP1, PECAM1, SLC7A5, PPP3R1, CGB8, HDAC9,
PTCD1, SOX3, PPY, OPRK1, DMXL1, IRF7, MSRB3, DPP4, EPO, LDHA, CRYZ, FMN2, ARHGEF2, PRND, ABCD1, SIRPB1, SCFD1, TKT, CYBA, NRXN3, CH25H, TSPAN15, MAZ, ATP5F1A, PDGFB,
FOCAD, MPG, COLQ, STAR, AICDA, NOP53, EPC2, ANP32A, IGBP1, TMED7-TICAM2, PIK3CD, WAS, HERC2, CDC25B, EZH2, CAPG, NRDC, CHAT, MAP1B, LCT, GMPR, FGF21, TRIQK, MSRB1, OR2AG1,
MOK, SGSH, GPR151, CGB5, WIF1, LANCL1, NTF3, HMOX1, CD33, SLIT2, SAA2, NEUROG2, EHMT2, SLC52A2, RELN, WWC1, SPCS1, TLR6, ZNF410, CHL1, MTHFD1, TMEFF2, GFER, CLDN8, TRAF2,
LMTK2, PSD, P2RX2, PILRA, MAT2A, CAV1, SLPI, ATG4B, ESR1, GREM2, VRK3, STAT3, UNC5C, MINDY4, BMPER, RMDN3, RIN3, TRH, RMDN2, NTRK2, MLKL, MDM4, TREML2, COX15, LPAR2,
CA2, CHRDL1, DSG1, APCDD1, SIT1, CYBB, PCNA, ATP6V0D1, PEDS1-UBE2V1, GPR6, LCN2, KLK6, MS4A6E, G6PD, DNMT1, SYN2, GAL3ST1, FSHR, GOLPH3, HTR2A, SLC35A1, STS, PRG2, NQO1, SLC6A15,
HSPA1B, SSTR4, TYK2, WWOX, BCR, HSPA1A, NPTN, SMIM20, SURF1, RAB10, RBFOX1, APOC2, PLB1, CCR2, PAG1, RAPGEF3, NANS, ALAS1, RAPGEF6, PTGS2, SOX5, WARS2, COMT, ROCK1, MAPK9,
CBS, HDLBP, DLG1, SMAD1, BMP1, WNK1, MSR1, SORCS1, BARHL2, SFRP1, MOG, KIF5A, PSMD9, IL23R, ICAM1, GYPC, ARHGAP24, FKBPL, ACMSD, TAP2, SLC44A4, SRSF5, OSCAR, CAMK1D, ACCS,
CHCHD2, GRK2, P2RX6, EIF2S2, MSH2, DEFB4A, SLC24A4, OCIAD2, NT5C3A, CLN3, TAT, MT-CO2, NPM3, SGMS1, NGF, GPX4, ADRA1A, PDE10A, ENPP2, HTRA1, PCDH11X, IL1RN, NUMB, CUL4A, PAK3,
STH, CD55, MAFF, LIN28A, MAP3K5, TIMP2, MMRN1, VAMP2, TCF3, TDRD9, CD47, MMP1, CFLAR, NFKB2, APRT, IGFBP2, CYP17A1, TGFBR2, NAT8, MAF1, DRD3, GALNS, SHANK2, LEP, HHAT,
PTPN13, IL7, RAB6A, TLR2, HEBP1, MARS1, H4C11, MOBP, DCAF7, SBNO2, RB1, BAK1, VWF, NDRG2, RETN, ABLIM2, SPRED2, TM7SF2, APH1B, SLC1A3, THSD4, LIN28B, PITX2, NOC3L, GPR39,
NHLRC2, SRM, BMP6, ADNP, SRR, GLI3, S100A9, CLPTM1, TF, PRSS21, LIMS1, DLX5, ATP7A, ZNF236, APOA5, NTN1, RPS6KB1, IFNAR1, ARMCX5-GPRASP2, CCL4L2, TSPY1, SUOX, PRRT2, WNT5A, RGS6,
HMOX2, PTGES, SHARPIN, IL15, FABP7, DKK3, HCN1, GPRC5B, PFDN5, CCL3, IL1B, TERF1, MMP13, SLC2A4, SNRNP70, XPO5, SEPTIN1, TRPA1, LOC102724334, OPTN, MAPKAP1, KIF1B, F2RL1, PMEL, ZNF217,
EBNA1BP2, C1QA, ECSCR, PYCARD, MYH6, CISH, VPS51, COX10, MAPK8, MSC, MGAT3, E2F1, CLMN, DSC1, NTRK1, BAG1, SOX6, PSMB2, CETP, CYP3A4, MAOB, GYPA, HRH3, SNTG1, DNMT3A,
CHRFAM7A, MBTPS1, MOV10, FCGR2A, DAXX, NKAIN2, PCBP4, ALPK2, CCL11, MBOAT4, SETD7, MAPK8IP1, TPK1, MTOR, IMMT, UCN3, KIDINS220, PLP1, VAV1, SNX27, TCF7L2, NCF1, TPM1, GPR17, CSF2RB,
PIK3C3, ARRB2, GPR42, CBLL2, APEX1, H4C2, TMED10, MARCKS, TNS3, DCTN4, PTGER2, UBP1, ACAP1, ARAP2, BZW2, PTPN5, GGACT, UBE2D2, PTN, ST13, FARP1, LOC102724560, GPX1, HCAR2, PPP1R3A,
CFTR, HYI, ESCO1, AR, OXER1, MOGAT3, CHGB, SELENOP, CEBPD, MAPK8IP3, WNT2B, LGALS4, DIO2, ABI3, ANO4, CDH13, CKB, H4C1, ENO1, ABCC1, EEF2, DRD4, AHI1, SAMD9, IFNG,
MAPKAPK5, AMIGO2, STC1, LCMT1, ZNF423, NR2F6, ASAH1, FHL2, USP39, ARG1, NECAB3, AGER, ADM, CFAP410, MAPK14, PSIP1, GDF2, LAMC3, PLD4, CXCL12, THBS1, HTT, PSMD2, RHBDD1, NAT10,
ACE, PLAT, BHLHE23, BGN, MGLL, PTGDR, STX8, HAS1, APLP1, DBH, FANCC, MEOX2, HPGDS, ECD, ZFPM1, IL2, MYC, ACACA, TCL1B, ABCG2, RBM3, MIF, CHRNA3, OPA1, IL6,
CTSD, AQP1, KHSRP, TRPM1, ECHDC3, NDUFB8, RAC1, EXOC4, SLC18A1, UBE2I, KLKB1, NOCT, TFIP11, PABPC4, HGS, TNRC6A, GRIN2A, STAM2, GSK3A, PNO1, HYCC1, NAV2, SH3GLB1, RPS6, PPP1R42,
CSNK2A1, PDCL3, IL12B, RCAN1, UTP11, AZIN2, IAPP, ELAVL4, CDKAL1, NR3C1, NANOS3, NQO2, XK, CGA, MS4A6A, MRC1, SEL1L, SLC19A1, ADAM17, GRHL3, FANCG, IRS1, TNFRSF1B, CFD, P2RY2,
NEFH, SHBG, GJB6, REN, JUND, PTCH1, NUBP1, AKR1A1, FMR1, PCK1, ITPR1, XIAP, UBASH3B, MMP14, SUGP1, DEK, XRCC1, SCARB2, PRPF19, MAP2K4, EIF2AK4, SARDH, RNF112, DST, ARHGEF7,
TRIM27, ADAM30, PADI2, TNFAIP1, ACKR3, ALDH2, HLA-DQA1, MARK2, MED12, LDLR, ADGRF2P, CTSG, TESC, CRISPLD2, ANG, RGS2, HOMER1, XBP1, OCLN, C5, IDO1, HCRTR2, CRYL1, PLD1, SV2C,
AQP9, GYPB, STEEP1, PARVB, TSPOAP1, THBS4, C1QL1, CARD14, TRIML2, TFAM, NLRC4, PRKAR1B, GPR141, IL31RA, NOTCH1, SKIL, EPG5, HPSE2, POU2F1, GSTK1, ACKR1, FGFR1, ASIP, IREB2, UBQLN1,
GRM2, FGFR4, RABGEF1, RPL13, NME8, DNER, FANCD2, FBXO7, RMDN1, CLN5, LOC105375355, HECW1, GGA1, ARMS2, DNAH8, NKPD1, GRK5, MAP3K10, ELN, NFATC4, TIMP1, FERMT2, TERT, HMGCS2, ERCC1,
ALDH1L1, STK16, EYA4, IL18BP, ODF1, RARRES2, CNTFR, SLC2A14, DOCK8, CINP, LRAT, PPP2R5E, PPIF, QTMAN, NAMPT, COL25A1, NOTCH4, BIN1, DEPTOR, NKAIN3, LTB, DNMBP, BCL2L11, SETMAR, ARHGAP20,
EIF3E, PROM1, SERPINF2, RPS23, HOOK3, GFRA1, DDO, GCHFR, BCL2L2, PMP22, CDKN2A, LMO4, PRUNE2, CTNND2, IL12A, AP4M1, RASA1, LYNX1, OMA1, MSI1, ELMO1, BACE2, SERPINB6, SAMD4A, SLC6A3,
FASN, MAP3K12, PRKCD, NCAM2, P4HB, GGTLC3, ZNF232, DNM2, CALR, RENBP, SORT1, VAT1L, SNX3, NPC1, ATCAY, HS3ST1, CRP, NOS3, MT3, LRPAP1, CACYBP, PAFAH1B1, MSI2, PHB2, NFIC,
CADPS2, CASP6, UBB, CENPK, NISCH, LMNB1, BLVRA, SMAD7, ABCG1, IL4R, OAT, TPI1, FOXO3, KMT2A, LAMC2, AHSA1, ADAMTS10, LDAF1, MAGEE1, ATN1, ANGPTL2, CDKN1A, PTBP2, POLB, RNMT,
SLC19A3, PSPN, PIK3R3, CTCFL, USP10, MAK16, NAPSA, MUC1, DCX, ITSN2, MMP2, PLA2G4A

Link: https://www.disgenet.org/browser/0/1/0/C0494463
